Organism: Homo sapiens
Source: Human Phenotype Ontology gene annotations

Genes with this phenotype in their diseases (3):
- FLNA (filamin A): Frontometaphyseal dysplasia (ORPHA:1826, occasional)
- KANSL1 (KAT8 regulatory NSL complex subunit 1): Koolen-de Vries syndrome (OMIM:610443, 5/18)
- MAP3K7 (mitogen-activated protein kinase kinase kinase 7): Frontometaphyseal dysplasia (ORPHA:1826, occasional)

Phenotype: Hypotrophy of the small hand muscles
Identifier: HP:0006006
Synonyms: Degeneration of small hand muscles
Parent terms: is a Abnormality of the musculature of the hand
